Organism: Xenopus laevis
Source: Xenbase phenotype annotations

Genes whose perturbation gives this phenotype (15):
- dkk1.L (dickkopf WNT signaling pathway inhibitor 1 L homeolog): mRNA injection PMID:38968117
- cfap298.L (cilia and flagella associated protein 298 L homeolog): mRNA injection PMID:26904945
- nodal5.L (nodal homolog 5 L homeolog): mRNA injection PMID:16860542
- nodal.L (nodal growth differentiation factor L homeolog): mRNA injection PMID:16860542
- nodal.S (nodal growth differentiation factor S homeolog): mRNA injection PMID:16860542
- bmpr1b.S (bone morphogenetic protein receptor type 1B S homeolog): morpholino injection PMID:26780949
- nodal2.L (nodal homolog 2 L homeolog): mRNA injection PMID:16860542
- nog.L (noggin L homeolog): mRNA injection PMID:12960152
- bmpr1b.L (bone morphogenetic protein receptor type 1B L homeolog): morpholino injection PMID:26780949
- bmpr1a.L (bone morphogenetic protein receptor type 1A L homeolog): morpholino injection PMID:26780949
- dkk1.S (dickkopf WNT signaling pathway inhibitor 1 S homeolog): mRNA injection PMID:38968117
- hwa.L (huluwa L homeolog): mRNA injection PMID:37983969
- bmpr1a.S (bone morphogenetic protein receptor type 1A S homeolog): morpholino injection PMID:26780949
- cfap298.S (cilia and flagella associated protein 298 S homeolog): mRNA injection PMID:26904945
- nog.S (noggin S homeolog): mRNA injection PMID:12960152

Phenotype: wholly dorsalized embryo
A wholly dorsalized embryo.
Identifier: XPO:0133342
